GO term: phosphatidylserine biosynthetic process
Species: Gallus gallus
Database: Gene Ontology annotations
Description: The chemical reactions and pathways resulting in the formation of phosphatidylserines, any of a class of glycerophospholipids in which the phosphatidyl group is esterified to the hydroxyl group of L-serine.
Identifier: GO:0006659
Synonyms: phosphatidylserine anabolism; phosphatidylserine biosynthesis; phosphatidylserine formation; phosphatidylserine synthesis
Parent terms: is a phosphatidylserine metabolic process; is a modified amino acid biosynthetic process; is a glycerophospholipid biosynthetic process
Aspect: biological process
Evidence codes: IEA electronic annotation

Genes annotated directly (2):
- PTDSS1 (phosphatidylserine synthase 1): involved in, IEA
- PTDSS2 (phosphatidylserine synthase 2): involved in, IEA
